extracellular vesicle
Dictyostelium discoideum, Gene Ontology annotations

Any vesicle that is part of the extracellular region.

Identifier: GO:1903561
Parent terms: is a vesicle; is a extracellular membrane-bounded organelle
Aspect: cellular component
Evidence codes: EXP inferred from experiment; IDA direct assay; IEA electronic annotation

Genes annotated directly (2):
- acaA (adenylate cyclase): located in, IDA (existence overlaps cell migration) PMID:19047467
- p17 (hypothetical protein): located in, EXP PMID:27187592; IEA
